Organism: Homo sapiens
Source: ChEA3 tissue library, osteoblast
Content: genes co-expressed with the factor in samples of this tissue

Co-expressed genes (299):
PBRM1, KLHL42, DICER1, ANKRD50, SMARCAD1, STAG1, KIF1B, KRAS, ZMYND11, BCLAF1, EPC2, NIPBL, QSER1, ICE1, TASOR2, ZBTB6, KAT6A, CAMSAP2, POGK, PABIR1, SMCHD1, MED1, RDX, MAPK1, AZIN1,
ZKSCAN2, CUL5, DPY19L3, GUF1, HIPK1, XPO4, SPECC1L, MTMR9, SMC6, IDE, TNKS2, HEATR1, PDIK1L, INO80, LATS1, PDS5A, ROCK2, EIF4G2, ZFP69, ARHGAP42, GNB4, PDZD8, JAK2, BAG5, KLHL9,
PUM2, CILK1, AKT3, FBXO30, MBNL1, PHF20L1, ZBTB10, USP47, RC3H2, ZNF146, NUDT11, MTDH, ZFHX4, CFAP97, RIF1, ZNF551, CREB1, ZNF354C, SIKE1, MAN1A2, ENOX2, GSK3B, DESI2, METTL4, GAREM1,
PIGM, ZNF81, ENAH, ALCAM, HYCC1, ZNF41, ZC2HC1A, BLTP3A, TET2, EXOC5, BTBD7, UBR1, ZNF260, MFAP3, ARHGAP35, PTAR1, FHIP2A, STK17A, SETD2, ZBTB14, TEAD1, MBLAC2, PRKD3, MMP16, FAR1,
FAM120A, NBN, SLK, DDI2, MMGT1, WDR82, OTUD4, ZNF518A, RAB11FIP2, PURB, RBM12B, UFL1, ZHX1, ZMYM4, AGTPBP1, ARMCX5, ZNF398, TSEN15, SOS2, ZNF678, RP11-113D6.10, USP38, POLR1F, CDC42SE2, CAMSAP1,
EPRS1, CCNJ, IPO8, ELMOD2, MAGI3, SCYL2, QKI, SLAIN2, NR2C2, PRKAR2A, ZNF25, NUFIP2, IREB2, RAB30, ASXL2, PLEKHA8, ZFP1, TAOK1, KDM1B, CSDE1, ZFYVE16, SCAF11, UGDH, PRDM2, ZNF644,
OPA1, THAP12, DPP8, KPNA3, LPP, CGGBP1, GTF2A1, GNAQ, SHOC2, ATP11C, PAFAH1B1, ZBTB33, USP24, MED13, TFCP2, RBAK, KLHL20, WRN, NSD1, EFCAB10, RP11-835E18.4, DNAH10OS, ZNF24, TNPO3, AMER1,
TRAPPC11, PPP2R5E, STAM2, FCF1P2, FER, CCDC6, RAD50, KIAA0232, ZNF92, POLR3B, TMEM43, TPP2, LPGAT1, RBFOX2, CASD1, TMX3, GTF3C4, WDFY1, IBTK, KLHDC10, ALKBH8, AFF4, USP13, CDC42BPA, VPS36,
CTTNBP2NL, UBE3A, ZNF770, ZNF34, SLC1A4, MIER3, MAPK6, TRAPPC8, TMTC3, ZNF623, AKAP11, SMC5, ZNF184, AADAT, ADNP, CMTR2, WWP1, TCF12, RSPRY1, SOX6, THUMPD1, TOMM70, ARHGEF12, GABPA, CEP290,
ATR, ANKRD13C, AGPS, ALG10B, ZNF594, CLOCK, ZNF322, ZFAND4, BACH2, ZFR, FOXJ2, CTCF, ZMPSTE24, ZBTB21, FBXO11, LARP1B, HMG20A, ZNF304, ID4, SEC24B, MIA3, CDH12P2, SGPL1, PPIP5K2, ZNF112,
TMEM168, NF1, MTMR2, COG5, LTN1, PLCB1, CBLL1, LMBR1, RIMOC1, STRN, ARHGAP21, ADSS2, PRDM4, KCTD3, PXK, PPP4R3B, ZNF518B, ZBTB24, OBI1, ACSL3, SEPTIN11, PANK3, UBE3C, DDX6, AHNAK,
PUS7, FAM168B, NCBP1, ZNF649, ZNF614, AKAP1, LRRC58, NHSL2, RBM41, TOP2B, TRAF6, ETAA1, TRMT13, ANKRD17, FERMT2, ZNF621, DHX36, SRPK2, MAP1B, HCFC2, TAF2, CHD1, SLC38A1, KMT5B

Transcription factor: ZNF507 (zinc finger protein 507)
